GO term: nuclear mRNA surveillance
Species: Drosophila melanogaster
Database: Gene Ontology annotations
Description: A process that identifies and degrades defective or aberrant mRNAs within the nucleus.
Identifier: GO:0071028
Synonyms: nuclear aberrant mRNA catabolic process; nuclear mRNA quality control
Parent terms: is a nuclear-transcribed mRNA catabolic process; is a nuclear RNA surveillance
Child terms with annotated genes: nuclear mRNA surveillance of spliceosomal pre-mRNA splicing (1); nuclear mRNA surveillance of mRNA 3'-end processing (2); nuclear mRNA surveillance of mRNP export (1)
Aspect: biological process
Evidence codes: IBA biological aspect of ancestor

Genes annotated directly: involved in, IBA (7):
Mtr3 Pof Rrp42 Rrp45 Rrp46 rump Ski6

Further genes annotated to more specific terms (4):
Zcchc7, Swt1, Dis3, mago
